larval somatic muscle
Drosophila melanogaster, Alliance of Genome Resources curated wild-type expression

Somatic muscle of the late embryo (stage 17+) or larva that is part of the fully developed larval musculature.

Identifier: FBbt:00058297
Synonyms: embryonic/larval skeletal muscle; embryonic/larval somatic muscle
Parent terms: is a somatic muscle; part of larval muscle system
Child terms with annotated genes: larval somatic muscle cell (797); embryonic/larval tendon cell (1); anterior spiracle retractor muscle (1); embryonic/larval hypodermal muscle (122); pharyngeal muscle (493); larval cardiac outflow muscle (2)
Further genes annotated only to more specific terms: 801

Genes expressed here (2):
- NdufA3 (NADH:ubiquinone oxidoreductase subunit A3): (embryonic stage 16, RNA in situ) PMID:36968202; (embryonic stage 17, RNA in situ) PMID:36968202; 4 more
- stv (starvin): (embryonic stage 17, immunohistochemistry) PMID:20060297
